# bacterial pneumonia

Organism: Mus musculus
Source: Alliance of Genome Resources disease annotations
Evidence codes: IEA electronic annotation

A pneumonia involving inflammation of the lungs caused by bacteria.

Associated genes (36):
- Mmp9 (matrix metallopeptidase 9): marker via orthology, IEA based on MMP9 (Hsa)
- Sftpa1 (surfactant associated protein A1): marker via orthology, IEA based on Sftpa1 (Rno)
- F2 (coagulation factor II): marker via orthology, IEA based on F2 (Rno)
- Defb4 (defensin beta 4): marker via orthology, IEA based on DEFB4A (Hsa)
- Tlr6 (toll-like receptor 6): implicated via orthology, IEA based on Tlr6 (Rno)
- Sftpb (surfactant associated protein B): marker via orthology, IEA based on SFTPB (Hsa), Sftpb (Rno) | implicated via orthology, IEA based on SFTPB (Hsa)
- Sftpd (surfactant associated protein D): marker via orthology, IEA based on SFTPD (Hsa), Sftpd (Rno)
- Itgb3 (integrin beta 3): marker via orthology, IEA based on Itgb3 (Rno)
- Defb8 (defensin beta 8): marker via orthology, IEA based on DEFB4A (Hsa)
- Defb5 (defensin beta 5): marker via orthology, IEA based on DEFB4A (Hsa)
- Grk2 (G protein-coupled receptor kinase 2): marker via orthology, IEA based on GRK2 (Hsa)
- Mbl2 (mannose-binding lectin (protein C) 2): implicated via orthology, IEA based on MBL2 (Hsa)
- Cxcl1 (C-X-C motif chemokine ligand 1): marker via orthology, IEA based on Cxcl1 (Rno)
- Hp (haptoglobin): marker via orthology, IEA based on HP (Hsa)
- Crp (C-reactive protein, pentraxin-related): marker via orthology, IEA based on CRP (Hsa)
- Tlr2 (toll-like receptor 2): implicated via orthology, IEA based on Tlr2 (Rno)
- Il17f (interleukin 17F): marker via orthology, IEA based on Il17f (Rno)
- Cxcl3 (C-X-C motif chemokine ligand 3): marker via orthology, IEA based on Cxcl3 (Rno)
- Il1rl1 (interleukin 1 receptor-like 1): marker via orthology, IEA based on Il1rl1 (Rno)
- Sftpc (surfactant associated protein C): marker via orthology, IEA based on Sftpc (Rno)
- Csf3 (colony stimulating factor 3 (granulocyte)): marker via orthology, IEA based on CSF3 (Hsa) | implicated via orthology, IEA based on CSF3 (Hsa)
- Cat (catalase): implicated via orthology, IEA based on Cat (Rno)
- Tnf (tumor necrosis factor): implicated via orthology, IEA based on TNF (Hsa) | marker via orthology, IEA based on TNF (Hsa)
- Chi3l1 (chitinase 3 like 1): marker via orthology, IEA based on CHI3L1 (Hsa)
- C3 (complement component 3): marker via orthology, IEA based on C3 (Hsa); IEA based on C3 (Rno)
- Fn1 (fibronectin 1): implicated via orthology, IEA based on Fn1 (Rno)
- Il1b (interleukin 1 beta): implicated via orthology, IEA based on IL1B (Hsa)
- Defb7 (defensin beta 7): marker via orthology, IEA based on DEFB4A (Hsa)
- Trem1 (triggering receptor expressed on myeloid cells 1): marker via orthology, IEA based on TREM1 (Hsa) | implicated via orthology, IEA based on Trem1 (Rno)
- Cxcl2 (C-X-C motif chemokine ligand 2): marker via orthology, IEA based on Cxcl2 (Rno)
- Mpo (myeloperoxidase): marker via orthology, IEA based on MPO (Hsa)
- Defb6 (defensin beta 6): marker via orthology, IEA based on DEFB4A (Hsa)
- Lbp (lipopolysaccharide binding protein): implicated via orthology, IEA based on LBP (Hsa)
- Defb3 (defensin beta 3): marker via orthology, IEA based on DEFB4A (Hsa)
- Pecam1 (platelet/endothelial cell adhesion molecule 1): marker via orthology, IEA based on Pecam1 (Rno)
- Pdpn (podoplanin): marker via orthology, IEA based on Pdpn (Rno)

Further genes annotated to more specific terms (7):
- Tlr5 (toll-like receptor 5)
- Ada (adenosine deaminase)
- Ace (angiotensin I converting enzyme)
- Il1a (interleukin 1 alpha)
- Edn1 (endothelin 1)
- Galc (galactosylceramidase)
- Il13 (interleukin 13)

Identifier: DOID:874
Synonyms: bacterial pneumonias; gram-negative pneumonia; pneumonia due to other gram-negative bacteria
Parent terms: is a pneumonia; is a Bacterial Lung Diseases
Child terms with annotated genes: aspiration pneumonia (6); Legionnaires' disease (3); Mycoplasma pneumoniae pneumonia (5)
